GMEB2 (glucocorticoid modulatory element binding protein 2)
Homo sapiens, ChEA3 tissue library, ovary

Content: genes co-expressed with the factor in samples of this tissue

Co-expressed genes (300):
TECPR1, DNAJC5, AVPR1B, NPEPL1, DGKZ, PPP1R37, CHST1, JAG2, RP5-877J2.1, TSSC4, TBCD, SSH3, RARA, CARD9, PRPF40B, MSLNL, WASHC1, RNPEPL1, SIPA1, FZR1, PHRF1, VPS51, VEGFB, CH507-9B2.5, CNP,
ARVCF, LMNA, ANAPC2, BTBD2, TRAF2, DMPK, RNF44, TAB1, SOX13, NDOR1, DUS3L, ARFRP1, CAPN1, INF2, NCOR2, SLC39A7, MICALL2, RBM38, CD7, RNH1, UCK1, NOTCH1, OGFR, GRK6, SART1,
TWF2, SBNO2, FAM174C, ACTL10, PACS2, DCAF15, IRAK1, NCDN, DGKQ, GRK2, SIN3B, AMDHD2, AC017081.2, PNPLA2, WFS1, FUT3, CORO1B, SIX5, KCTD17, SBF1, PRKCD, PWWP2B, PLXNA1, PRKD2, SPHK2,
ARFGAP1, RP11-598D12.4, ZBTB17, C17orf67, RPTOR, NPHP4, MAP1S, ZDHHC8, MGAT3, CEND1, NELFB, USE1, PLEKHG5, ANO9, RP11-12A20.7, MED16, KIF17, RABL6, PARP10, CFAP410, ISOC2, DNAAF5, KLHL26, KIAA2013, ELMO3,
SPG7, TMEM201, TNK2, TBC1D22A, ATP13A1, MIB2, B4GALT7, HELZ2, ATP13A2, ARHGDIB, PCNX3, SDF4, AC127070.1, ANKRD13D, FLT4, CORO7, TMEM129, MAU2, PLXNA3, CANT1, LLGL1, SIT1, SCAMP4, RASSF1, AKT1,
USF2, NSMF, PPP1R12C, D2HGDH, AC245100.1, PRICKLE3, ZNF512B, SDF2L1, WNK2, ADAM8, IKBKG, CSK, OGFOD3, NDUFV1, ZC3H4, GET4, PGGHG, C1orf159, STK11IP, DTX2P1, PANK4, DENND4B, CCDC88C, AHDC1, KCNJ12,
TMEM86B, H4C9, RP11-20I23.1, GPR68, CELSR2, BRF1, PLEKHM2, C1QTNF5, HDAC10, PRRG2, VAC14, FBXL14, ENGASE, EHMT1, RELB, PNPLA6, TEDC1, DVL1, CCDC102A, CTDP1, NLRX1, LZTR1, MED24, THAP11, ADGRE5,
GMIP, RHBDF1, RAI1, ERF, ROBO3, SCNN1D, PPP1R16B, CIAO3, VPS9D1, ZNF335, HACL2, ZNF618, TUBGCP2, PFKL, EXOC3, TYSND1, SACK1E, STK25, LFNG, HCFC1, WIPI2, SLC39A13, CCM2, POFUT2, HNRNPA1L3,
TIMM29, INTS1, FOXK1, PCDHGB3, VWF, CXXC1, WDR4, TMEM39B, ELL, CTD-2192J16.24, EPN1, EFEMP2, KIF7, CEP131, TCIRG1, GATD3, HSPBP1, DHX34, TOP3B, TRAF3, NISCH, PALD1, PRR12, SNX8, RP11-599B13.6,
CRACR2B, TLE5, ABTB1, TMEM175, PYCARD, AC003006.7, RBM14, RP11-849H4.2, ZSCAN25, SGSH, MCM3AP, VPS18, DDX41, PIGQ, UQCC4, IGHV3-65, TTYH3, ODAD3, IGHMBP2, LDLRAP1, KMT2B, BICD2, ZNF316, LEMD2, RAB43P1,
SETD1B, TCEA2, CEP170B, TMEM8B, ZFTRAF1, TMCO4, MAN2A2, MAPKAPK2, FAAP100, ACAP3, MTMR9LP, GPAA1, MAP3K11, MAD1L1, RP4-583P15.15, TYMP, BCL11A, RPS6KA4, ZDHHC18, LRRC47, SNX18P13, ADAMTS7, CORO1A, GAK, AKT2,
SOX18, TOP1MT, ANKRD11, KLC2, LRP3, RAB3IL1, MZF1, RUNDC3B, METTL13, MEGF6, PTPN23, RHBDD3, PTCHD1, JMJD4, LSM14B, HHIPL1, RFX1, RIN3, TEX22, CTDSP1, CLDN3, LRFN3, ARHGEF1, SCAP, SH3TC1
